GO term: amyloid-beta complex
Species: Homo sapiens
Database: Gene Ontology annotations
Description: Protein complex involved in modulation of signaling and synaptic function in the brain, predominantly in the cerebral cortex and hippocampus. Forms dimers and multimers of amyloid beta peptide 40 and peptide 42 (proteolytic cleavage products of amyloid beta A4 protein, also known as amyloid beta precursor protein). Mostly found in the extracellular space with a proportion occurring as membrane-bound species. Influences synaptic plasticity through various receptors, mediates dendritic spine loss leading to decreased synapse density, inhibits long-term potentiation (LTP) and enhances long-term depression (LTD). Soluble multimeric form is the main pathogenic species linked to Alzheimer's disease.
Identifier: GO:0106003
Synonyms: Abeta complex; amyloid beta complex; beta amyloid complex; beta-amyloid complex; betaA complex
Parent terms: is a protein-containing complex
Aspect: cellular component
Evidence codes: IDA direct assay; IMP mutant phenotype; IPI physical interaction; TAS traceable author statement

Genes annotated directly (1):
- APP (amyloid beta precursor protein): part of, IPI PMID:18568035; IPI PMID:22036569; IPI PMID:22179788; IPI with APP PMID:22179788; 5 more
